# staurosporine CTD 00007273

Organism: Homo sapiens
Source: Enrichr library DSigDB
Set type: genes related to a drug: targets, kinase assay hits, perturbation signatures and literature links
Resource: http://tanlab.ucdenver.edu/DSigDB/DSigDBv1.0/

Genes (170):
TNIK, CHEK1, HMOX1, PRKCE, MARK1, MAP2K3, BMP2K, STK4, VCP, NPY2R, PTGS2, SLC5A6, RGS4, CAMK2B, CDKN1B, BRSK2, CAMK2G, ITGB2, XBP1, NUAK2, SYNCRIP, PHKG1, SLK, FLT3, CHRM2,
CD28, PAK6, MRGPRX1, CSNK2A2, PDGFRA, MAP2K6, NLRP1, CLK4, NPY1R, SELE, SIK1, MMP9, BECN1, MARK4, IL5, PRKCQ, BIRC3, APP, EGFR, CDK2, CASP8, TP53, BCL2, MDM2, CSF2,
SIK2, PIM2, PRKD1, PRKCD, S1PR3, ADM, CASP1, S1PR4, SNCA, AXL, NPBWR1, CASP7, STAT1, KCNQ1, CHRM1, MCL1, RPS6KA2, ATAD5, MDM4, MAP4K1, ITGAM, CLK2, SLC22A9, STK33, BAG4,
BAG3, NLRP3, CAMK2A, BID, SLC5A7, MAP4K3, PRKACA, ABCB11, PHKG2, CYP1A1, MYC, APAF1, CAMKK2, WT1, F3, KCNJ1, PAK3, PAK2, PSEN2, PPME1, MARK2, PKN2, NTRK2, PDGFRB, BIRC5,
DMPK, PTBP1, DAPK3, NTS, KIT, PAK4, RECQL, MAP4K2, TNFSF10, PKN1, CREB1, CYP2A6, CASP9, NTRK1, VEGFA, TNK1, PAK5, ATG7, MARK3, ACHE, MAP2K1, MAPT, CYP3A4, PIM1, GCLM,
SRPK1, PLA2G7, BAX, PPP3CA, MITF, MAPK1, AAK1, VDR, KLF5, STAT3, NFE2L2, CASP10, JAK3, MAPK3, BCL2L1, PTK2B, GPR55, GCLC, PREPL, BAG6, PIM3, ATG12, PDPK1, PRKCA, MAP3K9,
DAPK2, SLC12A5, DAPK1, CDKN1A, CAMKK1, NPSR1, JAK2, AKT1, NFKB1, STK3, CASP3, NUAK1, PARP1, PAK1, CASP2, CAMK1D, IKBKE, PRKCH, S1PR1, EGF
